Disease: GM1 gangliosidosis
Species: Rattus norvegicus
Database: Alliance of Genome Resources disease annotations
Description: A gangliosidosis that is characterized by progressive destruction of nerve cells in the brain and spinal cord and that has material basis in mutations in the gene encoding beta-galactosidase-1 (GLB1) resulting in build up of GM1 ganglioside.
Identifier: DOID:3322
Synonyms: Beta-Galactosidase-1 (GLB1) Deficiency; beta galactosidase 1 deficiency; Beta Galactosidase 1 Deficiency Disease; beta Galactosidase Deficiency; Beta Galactosidosis; Deficiencies, GLB1
Parent terms: is a gangliosidosis
Child terms with annotated genes: GM1 gangliosidosis type 3 (1); GM1 gangliosidosis type 2 (1); GM1 gangliosidosis type 1 (1)
Evidence codes: IEA electronic annotation

Associated genes (1):
- Glb1 (galactosidase, beta 1): implicated via orthology, IEA based on GLB1 (Hsa), Glb1 (Mmu)
